Organism: Rattus norvegicus
Source: Gene Ontology annotations
Aspect: cellular component
Evidence codes: IDA direct assay

Genes annotated directly (1):
- Chrna2 (cholinergic receptor nicotinic alpha 2 subunit): located in, IDA PMID:19385992

Further genes annotated to more specific terms (119):
- Dync1h1 (dynein cytoplasmic 1 heavy chain 1)
- Kifap3 (kinesin-associated protein 3)
- Abhd12 (abhydrolase domain containing 12, lysophospholipase)
- Dtnbp1 (dystrobrevin binding protein 1)
- Spg7 (SPG7 matrix AAA peptidase subunit, paraplegin)
- Map1a (microtubule-associated protein 1A)
- Htt (huntingtin)
- Armcx3 (armadillo repeat containing, X-linked 3)
- Grik3 (glutamate ionotropic receptor kainate type subunit 3)
- Kifc2 (kinesin family member C2)
- Kif3c (kinesin family member 3C)
- Tmem108 (transmembrane protein 108)
- Ranbp1l1 (RAN binding protein 1 like 1)
- Actr10 (actin related protein 10)
- Kif5a (kinesin family member 5A)
- Bloc1s4 (biogenesis of lysosomal organelles complex 1 subunit 4)
- ENSRNOG00000062839
- Armcx2 (armadillo repeat containing, X-linked 2)
- Camk2a (calcium/calmodulin-dependent protein kinase II alpha)
- Kif5c (kinesin family member 5C)
- Hnrnpab (heterogeneous nuclear ribonucleoprotein A/B)
- Ap3m2 (adaptor related protein complex 3 subunit mu 2)
- Stau2 (staufen double-stranded RNA binding protein 2)
- Armcx6 (armadillo repeat containing, X-linked 6)
- Cacna1c (calcium voltage-gated channel subunit alpha1 C)
- Rab27b (RAB27B, member RAS oncogene family)
- Ndel1 (nudE neurodevelopment protein 1-like 1)
- Pafah1b1 (platelet-activating factor acetylhydrolase 1b, regulatory subunit 1)
- Septin9 (septin 9)
- Trak2 (trafficking kinesin protein 2)
- Zc3h14 (zinc finger CCCH type containing 14)
- Arl8a (ARF like GTPase 8A)
- Map2k4 (mitogen activated protein kinase kinase 4)
- Abhd13 (abhydrolase domain containing 13)
- Trak1 (trafficking kinesin protein 1)
- Wasf1 (WASP family member 1)
- Ap3s2 (adaptor related protein complex 3 subunit sigma 2)
- Hap1 (huntingtin-associated protein 1)
- Ap3b2 (adaptor related protein complex 3 subunit beta 2)
- Bloc1s2 (biogenesis of lysosomal organelles complex-1, subunit 2)
- Canx (calnexin)
- Pqbp1 (polyglutamine binding protein 1)
- Kif21b (kinesin family member 21B)
- Hif1a (hypoxia inducible factor 1 subunit alpha)
- Nefh (neurofilament heavy chain)
- Mapk1 (mitogen activated protein kinase 1)
- Agbl4 (AGBL carboxypeptidase 4)
- Madd (MAP-kinase activating death domain)
- Ap3d1 (adaptor related protein complex 3 subunit delta 1)
- Ckap5 (cytoskeleton associated protein 5)
- Hspb1 (heat shock protein family B (small) member 1)
- Bloc1s5 (biogenesis of lysosomal organelles complex 1 subunit 5)
- Dlg2 (discs large MAGUK scaffold protein 2)
- Agtpbp1 (ATP/GTP binding carboxypeptidase 1)
- Kif21a (kinesin family member 21A)
- Mgarp (mitochondria-localized glutamic acid-rich protein)
- Hpca (hippocalcin)
- Uchl1 (ubiquitin C-terminal hydrolase L1)
- Dynlrb1 (dynein light chain roadblock-type 1)
- Mapk8 (mitogen-activated protein kinase 8)
- Kif1a (kinesin family member 1A)
- Kif17 (kinesin family member 17)
- Ap3s1 (adaptor related protein complex 3 subunit sigma 1)
- Spast (spastin)
- Bloc1s6 (biogenesis of lysosomal organelles complex 1 subunit 6)
- Bloc1s1 (biogenesis of lysosomal organelles complex-1, subunit 1)
- Kif1b (kinesin family member 1B)
- Arl8b (ARF like GTPase 8B)
- Dynll1 (dynein light chain LC8-type 1)
- Rangap1 (RAN GTPase activating protein 1)
- Sod1 (superoxide dismutase 1)
- Sybu (syntabulin)
- Ank3 (ankyrin 3)
- Mapk8ip3 (mitogen-activated protein kinase 8 interacting protein 3)
- Ap3b1 (adaptor related protein complex 3 subunit beta 1)
- Kif3b (kinesin family member 3B)
- Dlg4 (discs large MAGUK scaffold protein 4)
- Ap3m1 (adaptor related protein complex 3 subunit mu 1)
- Kif1c (kinesin family member 1C)
- Fmr1 (fragile X messenger ribonucleoprotein 1)
- Kcnab1 (potassium voltage-gated channel subfamily A regulatory beta subunit 1)
- Trim46 (tripartite motif-containing 46)
- Pick1 (protein interacting with PRKCA 1)
- Kif2a (kinesin family member 2A)
- Neto1 (neuropilin and tolloid like 1)
- Cttn (cortactin)
- Armc10 (armadillo repeat containing 10)
- Bloc1s3 (biogenesis of lysosomal organelles complex-1, subunit 3)
- Dst (dystonin)
- Grik2 (glutamate ionotropic receptor kainate type subunit 2)
- Ada (adenosine deaminase)
- Arc (activity-regulated cytoskeleton-associated protein)
- Ranbp1 (RAN binding protein 1)
- Lrrk2 (leucine-rich repeat kinase 2)
- Kif3a (kinesin family member 3a)
- Kif5b (kinesin family member 5B)
- Caly (calcyon neuron-specific vesicular protein)
- Hdac6 (histone deacetylase 6)
- Map2 (microtubule-associated protein 2)
- Flot2 (flotillin 2)
- Oprm1 (opioid receptor, mu 1)
- Bsn (bassoon (presynaptic cytomatrix protein))
- Gria2 (glutamate ionotropic receptor AMPA type subunit 2)
- Klhl17 (kelch-like family member 17)
- Hsbp1 (heat shock factor binding protein 1)
- Eif4ebp2 (eukaryotic translation initiation factor 4E binding protein 2)
- Rab17 (RAB17, member RAS oncogene family)
- Map2k1 (mitogen activated protein kinase kinase 1)
- Rab21 (RAB21, member RAS oncogene family)
- Uhmk1 (U2AF homology motif kinase 1)
- Armcx1 (armadillo repeat containing, X-linked 1)
- Dync1i1 (dynein cytoplasmic 1 intermediate chain 1)
- Wls (Wnt ligand secretion mediator)
- Hnrnpa2b1 (heterogeneous nuclear ribonucleoprotein A2/B1)
- Snapin (SNAP-associated protein)
- Baiap2 (BAR/IMD domain containing adaptor protein 2)
- Map6 (microtubule-associated protein 6)
- Gabarapl1 (GABA type A receptor associated protein like 1)
- Nefl (neurofilament light chain)

GO term: neuron projection cytoplasm
All of the contents of a plasma membrane bounded neuron projection, excluding the plasma membrane surrounding the projection.
Identifier: GO:0120111
Parent terms: is a cytoplasm; part of neuron projection
Child terms with annotated genes: dendrite cytoplasm (42); neuronal ribonucleoprotein granule (10); axon cytoplasm (76)
